Phenotype: decreased liver weight
Species: Mus musculus
Database: Mouse Genome Informatics, Mammalian Phenotype annotations of single-gene genotypes
Description: reduced average weight of the bile-secreting exocrine gland
Identifier: MP:0003402
Synonyms: decreased hepatic weight; reduced hepatic weight; reduced liver weight
Parent terms: is a small liver; is a abnormal liver weight

Genes whose perturbation gives this phenotype (106):
- Abhd6 (abhydrolase domain containing 6): Abhd6<tm1a(EUCOMM)Hmgu>/Abhd6<tm1a(EUCOMM)Hmgu> PMID:26997277
- Acsl5 (acyl-CoA synthetase long-chain family member 5): Acsl5<tm1.1(KOMP)Vlcg>/Acsl5<tm1.1(KOMP)Vlcg>
- Agt (angiotensinogen): Agt<tm1Ii>/Agt<tm1Ii> PMID:8675666
- Ahr (aryl-hydrocarbon receptor): Ahr<tm1Gonz>/Ahr<tm1Gonz> PMID:7732381; Ahr<tm1Bra>/Ahr<tm1Bra> PMID:12621046; Ahr<tm2Bra>/Ahr<tm2Bra> PMID:12621046; 1 more
- Aip (aryl-hydrocarbon receptor-interacting protein): Aip<tm2Bra>/Aip<tm2Bra> PMID:18669605; Aip<tm1Bra>/Aip<+> PMID:18669605
- Arf6 (ARF GTPase 6): Arf6<tm1Yaka>/Arf6<tm1Yaka> PMID:16880525
- Atp6ap2 (ATPase, H+ transporting, lysosomal accessory protein 2): Atp6ap2<em1Nira>/Y PMID:33890822
- Atr (ataxia telangiectasia and Rad3 related): Atr<tm1Ofc>/Atr<tm1Ofc> PMID:19620979
- Bag3 (BCL2-associated athanogene 3): Bag3<tm1.1Jhl>/Bag3<tm1.1Jhl> PMID:18840758
- Bmp5 (bone morphogenetic protein 5): Bmp5<se>/Bmp5<se> PMID:24539717
- C1qtnf7 (C1q and tumor necrosis factor related protein 7): C1qtnf7<tm1(KOMP)Vlcg>/C1qtnf7<tm1(KOMP)Vlcg> PMID:28223291
- Ccdc3 (coiled-coil domain containing 3): Ccdc3<tm1Ish>/Ccdc3<tm1Ish> PMID:25605713
- Ccdc92 (coiled-coil domain containing 92): Ccdc92<tm1a(KOMP)Mbp>/Ccdc92<tm1a(KOMP)Mbp> PMID:36594018
- Ccng1 (cyclin G1): Ccng1<tm1Sst>/Ccng1<tm1Sst> PMID:12668979
- Cdh5 (cadherin 5): Cdh5<tm3(Cdh5/Ctnna1)Dvst>/Cdh5<tm3(Cdh5/Ctnna1)Dvst> PMID:24567373
- Cdk5rap3 (CDK5 regulatory subunit associated protein 3): Cdk5rap3<tm1b(EUCOMM)Hmgu>/Cdk5rap3<tm1b(EUCOMM)Hmgu> PMID:30635284
- Ces1d (carboxylesterase 1D): Ces1d<tm1Reli>/Ces1d<tm1Reli> PMID:20197051
- Chst14 (carbohydrate sulfotransferase 14): Chst14<tm1.1Msch>/Chst14<tm1.1Msch> PMID:23360803
- Cnot6l (CCR4-NOT transcription complex, subunit 6-like): Cnot6l<tm1Tya>/Cnot6l<tm1Tya> PMID:30926667
- Crbn (cereblon): Crbn<tm1Csp>/Crbn<tm1Csp> PMID:23349485
- Creld2 (cysteine-rich with EGF-like domains 2): Creld2<tm1.1Emass>/Creld2<tm1.1Emass> PMID:34549824
- Cxcl14 (C-X-C motif chemokine ligand 14): Cxcl14<tm1Tha>/Cxcl14<tm1Tha> PMID:17724031
- Dedd (death effector domain-containing): Dedd<tm1Tmiy>/Dedd<tm1Tmiy> PMID:17283331
- Dnajb9 (DnaJ heat shock protein family (Hsp40) member B9): Dnajb9<Gt(KST256)Byg>/Dnajb9<Gt(KST256)Byg> PMID:24336520
- Drd2 (dopamine receptor D2): Drd2<tm1Low>/Drd2<tm1Low> PMID:11897683
- Dusp1 (dual specificity phosphatase 1): Dusp1<tm1Brv>/Dusp1<tm1Brv> PMID:16814733
- Dyrk1a (dual-specificity tyrosine phosphorylation regulated kinase 1a): Dyrk1a<tm1Mla>/Dyrk1a<+> PMID:12192061
- Efemp1 (epidermal growth factor-containing fibulin-like extracellular matrix protein 1): Efemp1<tm2Lmar>/Efemp1<tm2Lmar> PMID:17872905
- Eif2ak4 (eukaryotic translation initiation factor 2 alpha kinase 4): Eif2ak4<tm1Drc>/Eif2ak4<tm1Drc> PMID:15213227
- Eif3m (eukaryotic translation initiation factor 3, subunit M): Eif3m<tm1.1Nju>/Eif3m<+> PMID:24003236
- Eif6 (eukaryotic translation initiation factor 6): Eif6<tm1Sbif>/Eif6<+> PMID:18784653
- Fabp2 (fatty acid binding protein 2, intestinal): Fabp2<tm1Mto>/Fabp2<tm1Mto> PMID:11023988
- Fabp5 (fatty acid binding protein 5, epidermal): Fabp5<tm1Hota>/Fabp5<tm1Hota> PMID:12540600
- Fabp6 (fatty acid binding protein 6): Fabp6<tm1Lbal>/Fabp6<tm1Lbal> PMID:23251388
- Fbxl3 (F-box and leucine-rich repeat protein 3): Fbxl3<em1(IMPC)Ccpcz>/Fbxl3<em1(IMPC)Ccpcz>
- Fbxo38 (F-box protein 38): Fbxo38<em1Crmk>/Fbxo38<em1Crmk> PMID:35769260
- Fgd5 (FYVE, RhoGEF and PH domain containing 5): Fgd5<em1(IMPC)Mbp>/Fgd5<+>
- G0s2 (G0/G1 switch gene 2): G0s2<tm1(KOMP)Vlcg>/G0s2<tm1(KOMP)Vlcg> PMID:24194501; G0s2<tm1Jgte>/G0s2<tm1Jgte> PMID:25381555
- Gab1 (growth factor receptor bound protein 2-associated protein 1): Gab1<tm1Wbm>/Gab1<tm1Wbm> PMID:10995442; Gab1<tm3Wbm>/Gab1<tm3Wbm> PMID:17881575; Gab1<tm2Wbm>/Gab1<tm3Wbm> PMID:17881575; 1 more
- Gcgr (glucagon receptor): Gcgr<tm1Jcp>/Gcgr<tm1Jcp> PMID:21853126
- Ghr (growth hormone receptor): Ghr<tm2Mwat>/Ghr<tm2Mwat> PMID:15601831; Ghr<tm1Jjk>/Ghr<tm1Jjk> PMID:15601831; Ghr<tm1Jjk>/Ghr<tm1Jjk> PMID:10631109; 2 more
- Gm16364 (predicted gene 16364): Gm16364<tm1Zhaoy>/Gm16364<tm1Zhaoy> PMID:34750570
- Gnmt (glycine N-methyltransferase): Gnmt<tm1Ymac>/Gnmt<+> PMID:17937387
- Gper1 (G protein-coupled estrogen receptor 1): Gper1<tm1135.2Arte>/Gper1<tm1135.2Arte> PMID:18799753
- Grb14 (growth factor receptor bound protein 14): Grb14<tm1Daly>/Grb14<tm1Daly> PMID:14749734
- Hemgn (hemogen): Hemgn<em1Xguo>/Hemgn<em1Xguo> PMID:35297980
- Hif1an (hypoxia-inducible factor 1, alpha subunit inhibitor): Hif1an<tm1.2Rsjo>/Hif1an<tm1.2Rsjo> PMID:20399150
- Ilrun (inflammation and lipid regulator with UBA-like and NBR1-like domains): Ilrun<tm1a(KOMP)Wtsi>/Ilrun<tm1a(KOMP)Wtsi> PMID:32912065
- Jund (jun D proto-oncogene, AP-1 transcription factor subunit): Jund<tm1Mya>/Jund<tm1Mya> PMID:24411941
- Kcnq1ot1 (KCNQ1 overlapping transcript 1): Kcnq1ot1<tm1.1Mjh>/Kcnq1ot1<+> PMID:12410230
- Kiss1 (KiSS-1 metastasis-suppressor): Kiss1<tm1Coll>/Kiss1<tm1Coll> PMID:17563351
- Kiss1r (KISS1 receptor): Kiss1r<tm1.1Lex>/Kiss1r<tm1.1Lex> PMID:22067321
- Kl (klotho): Kl<kl>/Kl<kl> PMID:11095966
- Lgr4 (leucine-rich repeat-containing G protein-coupled receptor 4): Lgr4<Gt(pGT0TMpfs)1Wcs>/Lgr4<Gt(pGT0TMpfs)1Wcs> PMID:15192078
- Lncenc1 (long non-coding RNA, embryonic stem cells expressed 1): Lncenc1<em1Smoc>/Lncenc1<em1Smoc> PMID:33059001
- Lrrc8c (leucine rich repeat containing 8 family, member C): Lrrc8c<tm1Maim>/Lrrc8c<tm1Maim> PMID:21804215
- Macroh2a2 (macroH2A.2 histone): Macroh2a2<em1(IMPC)Hmgu>/Macroh2a2<em1(IMPC)Hmgu>
- Mapk6 (mitogen-activated protein kinase 6): Mapk6<tm1Melo>/Mapk6<tm1Melo> PMID:19805361
- Mapk8ip1 (mitogen-activated protein kinase 8 interacting protein 1): Mapk8ip1<tm3.1Rjd>/Mapk8ip1<tm3.1Rjd> PMID:20679483
- Mbd5 (methyl-CpG binding domain protein 5): Mbd5<tm1.2Gxu>/Mbd5<tm1.2Gxu> PMID:23077600
- Mdk (midkine): Mdk<tm1Tmu>/Mdk<tm1Tmu> PMID:15482347
- Mdm2 (MDM2 proto-oncogene): Mdm2<tm1Bay>/Mdm2<tm1Mep> PMID:12509446; Mdm2<tm1Mep>/Mdm2<tm1.1Mep> PMID:12509446
- Met (met proto-oncogene, receptor tyrosine kinase): Met<tm1Kln>/Met<tm1Kln> PMID:11430831; Met<tm2Kln>/Met<tm2Kln> PMID:11430831; Met<tm1Cbm>/Met<tm1Cbm> PMID:10995442
- Mgat3 (mannoside acetylglucosaminyltransferase 3): Mgat3<tm1Pst>/Mgat3<tm1Pst> PMID:14633700
- Mirc13: Mirc13<tm1.1Mtm>/Mirc13<tm1.1Mtm> PMID:29093267
- Mocos (molybdenum cofactor sulfurase): Mocos<em2(IMPC)Ics>/Mocos<+> PMID:35372998; Mocos<em2(IMPC)Ics>/Mocos<em2(IMPC)Ics> PMID:35372998
- Mstn (myostatin): Mstn<tm1Sjl>/Mstn<tm1Sjl> PMID:11855847
- Ncoa3 (nuclear receptor coactivator 3): Ncoa3<tm1Jxu>/Ncoa3<tm1Jxu> PMID:18957541
- Negr1 (neuronal growth regulator 1): Negr1<m1H>/Negr1<m1H> PMID:22844493
- Nfe2l2 (nuclear factor, erythroid derived 2, like 2): Nfe2l2<tm1Ywk>/Nfe2l2<tm1Ywk> PMID:18059474
- Nono (non-POU-domain-containing, octamer binding protein): Nono<Gt(YHA266)Byg>/Y PMID:31634484
- Notch3 (notch 3): Notch3<tm1.1(KOMP)Vlcg>/Notch3<tm1.1(KOMP)Vlcg>
- Or12d17 (olfactory receptor family 12 subfamily D member 17): Or12d17<em1Cya>/Or12d17<em1Cya> PMID:35108512
- Pik3c2g (phosphatidylinositol-4-phosphate 3-kinase catalytic subunit type 2 gamma): Pik3c2g<tm1Ehi>/Pik3c2g<tm1Ehi> PMID:26100075
- Pla2g1b (phospholipase A2, group IB, pancreas): Pla2g1b<tm1Dyh>/Pla2g1b<tm1Dyh> PMID:12376327
- Pnlip (pancreatic lipase): Pnlip<tm1Dyh>/Pnlip<tm1Dyh> PMID:17604277
- Prl (prolactin): Prl<tm1Hmn>/Prl<tm1Hmn> PMID:9724019
- Psap (prosaposin): Psap<tm1Suz>/Psap<tm1Suz> PMID:11105903
- Ptn (pleiotrophin): Ptn<tm1Tmu>/Ptn<tm1Tmu> PMID:15482347
- Rcan2 (regulator of calcineurin 2): Rcan2<tm1Ypt>/Rcan2<tm1Ypt> PMID:21298050
- Saa3 (serum amyloid A 3): Saa3<tm1(KOMP)Vlcg>/Saa3<tm1(KOMP)Vlcg> PMID:25251243
- Selenbp1 (selenium binding protein 1): Selenbp1<tm1Hyama>/Selenbp1<tm1Hyama> PMID:23500078
- Senp1 (SUMO1/sentrin specific peptidase 1): Senp1<tm1.1Wami>/Senp1<tm1.1Wami> PMID:20457756
- Sertad2 (SERTA domain containing 2): Sertad2<Gt(OST98734)Lex>/Sertad2<Gt(OST98734)Lex> PMID:23291629
- Sgms1 (sphingomyelin synthase 1): Sgms1<Gt(E201D11)Wrst>/Sgms1<Gt(E201D11)Wrst> PMID:27788151
- Sik3 (SIK family kinase 3): Sik3<tm1Htake>/Sik3<tm1Htake> PMID:22662228
- Slc25a24 (solute carrier family 25 (mitochondrial carrier, phosphate carrier), member 24): Slc25a24<tm1Sinos>/Slc25a24<tm1Sinos> PMID:25599384
- Slc39a14 (solute carrier family 39 (zinc transporter), member 14): Slc39a14<tm1Lex>/Slc39a14<tm1Lex> PMID:22374166
- Snord116 (small nucleolar RNA, C/D box 116 cluster): Snord116<tm1.1Uta>/Snord116<+>
- Snord50a (small nucleolar RNA, C/D box 50A): Snord50a/Snord50b<tm1.1Soen>/Snord50a/Snord50b<tm1.1Soen> PMID:23991050
- Snord50b (small nucleolar RNA, C/D box 50B): Snord50a/Snord50b<tm1.1Soen>/Snord50a/Snord50b<tm1.1Soen> PMID:23991050
- Sox17 (SRY (sex determining region Y)-box 17): Sox17<tm1Ysk>/Sox17<+> PMID:23293295
- Sra1 (steroid receptor RNA activator 1): Sra1<tm1a(EUCOMM)Hmgu>/Sra1<tm1a(EUCOMM)Hmgu> PMID:24675075
- Stard10 (StAR related lipid transfer domain containing 10): Stard10<tm1Saaa>/Stard10<tm1Saaa> PMID:23200860
- Stard4 (StAR related lipid transfer domain containing 4): Stard4<tm1.2Bres>/Stard4<tm1.2Bres> PMID:19965609
- Thoc2 (THO complex 2): Thoc2<em1Gecz>/Y PMID:38331934
- Thra (thyroid hormone receptor alpha): Thra<tm4.1Ven>/Thra<tm4.1Ven> PMID:20739404
- Tkt (transketolase): Tkt<tm1Jpi>/Tkt<+> PMID:12167708
- Tmem248 (transmembrane protein 248): Tmem248<tm1.1(KOMP)Vlcg>/Tmem248<tm1.1(KOMP)Vlcg>
- Tmem263 (transmembrane protein 263): Tmem263<em1Gww>/Tmem263<em1Gww> PMID:38241182
- Tox (thymocyte selection-associated high mobility group box): Tox<tm1b(KOMP)Wtsi>/Tox<tm1b(KOMP)Wtsi>
- Trp53 (transformation related protein 53): Trp53<tm1Ldo>/Trp53<+> PMID:11780111
- Wwox (WW domain-containing oxidoreductase): Wwox<tm1.1Mald>/Wwox<tm1.1Mald> PMID:19936220
- Xirp2 (xin actin-binding repeat containing 2): Xirp2<tm1Jl>/Xirp2<tm1Jl> PMID:20360251
- Zbtb22 (zinc finger and BTB domain containing 22): Zbtb22<em1Yga>/Zbtb22<em1Yga> PMID:37154299
- Zfp521 (zinc finger protein 521): Zfp521<tm1Nohk>/Zfp521<tm1Nohk> PMID:24676388
